Organism: Homo sapiens
Source: ChEA3, ARCHS4 co-expression library
Content: the 300 genes whose expression follows the factor's most closely across public RNA-seq samples

Co-expressed genes (300):
CFL1, RBM42, GNB2, DRAP1, RAB5C, KLF16, MRPL12, AKT1S1, RAB1B, RAB35, UBTD1, TSPO, SZRD1, ZSCAN5B, AP2S1, CORO1B, ADRM1, ARHGDIA, PKN1, TPD52L2, RNH1, TPRX1, IMPDH1, PRAMEF15, SDF4,
CHMP1A, TSPAN4, PRAMEF19, PRAMEF4, PRAMEF18, GET3, FOXR1, AP1S1, ERF, DUXA, PPP1R14B, NELFB, PDLIM7, TMED9, BSG, RAVER1, PRAMEF6, CCDC124, ZYX, SLC52A2, PRAMEF25, RALY, YKT6, DAPK3, PNPLA6,
RPL8, HMGA1, SCYL1, GIPC1, NACC1, TPRX2, PRAMEF9, TRAF7, KHDC1P1, PRAMEF5, SF3A2, NCLN, GRINA, PRKCSH, PES1, NUCB1, SH3GL1, EIF5A, SGTA, COPE, OAZ1, RHOC, TWF2, USP5, CTDNEP1,
BOP1, PRAMEF22, SCAF1, ATP6V0C, DPRX, HSF1, WDR1, EIF4H, UBE2M, ATAD3A, MAP2K2, LMF2, MED16, SART1, ELK1, OGFR, BAX, ZNF787, EIF3G, XAB2, SLC75A1, HNRNPCL3, SF3B4, RRAS, POLR2E,
VARS1, TFE3, PLIN3, ZNF865, AP2M1, CAVIN3, EMD, ISOC2, CENPB, WDR5, HSPBP1, SEC61A1, PRAMEF11, CHERP, AURKAIP1, APH1A, NPM3, TMUB1, CLPTM1, VAT1, RPL28, MRPL4, TRMT61A, PFN1, UBE2S,
RPS5, GPAA1, MAP1S, BAG6, TRIM28, JOSD2, RPUSD1, RPS6KA4, SLC16A3, ZNF598, GRN, NOC2L, CDIPT, PTPA, ZNF735, POLRMT, PSMD3, MLF2, RAB11B, LRRC59, PPP6R1, U2AF2, CDC37, SRM, SLC4A2,
SH3BP5L, POLD2, PRAMEF27, CHPF2, MRPL28, DDX49, PSMD8, UBALD1, RPS9, LMAN2, TSSC4, DCAF15, PLOD3, FSCN1, NR1H2, RIC8A, SIRT6, GNAI2, ARF1, PRPF19, ARF5, IRAK1, DDX54, SHISA5, FLOT1,
PLP2, TNFRSF12A, REEP4, PRAMEF20, RPL18, SNX8, PYCR1, MIF, ADAM15, DVL1, TMEM259, LONP1, SNRPA, NAPA, P4HB, EGLN2, IRF2BP1, TMEM184B, TUFM, MBOAT7, RFNG, CYC1, PTPN23, LEUTX, REXO1,
MOGS, PXN, MCRIP1, HS1BP3, SMARCB1, CPTP, TAF6, ALDOA, CTU2, LY6E, PKM, PPP4C, CLPP, C1DP2, ARFGAP1, HMG20B, CDC34, PPP2R1A, CAPNS1, DOHH, SLC2A4RG, INTS1, CHTF8, SSNA1, TRIP6,
PLPPR2, LASP1, HGS, KIAA2013, SLC25A6, ZNF296, CHPF, CLTA, MAF1, MED25, RNF167, STX10, FPGS, CSNK1G2, ZDHHC8, WDR18, CLCN7, MGAT1, DPP7, CAPZB, NIBAN2, KCTD5, TELO2, ATP6AP1, PLEKHM2,
ANAPC2, FAM50A, TSPAN17, LYPLA2, PSMD2, TKT, GPX4, HM13, CAPN1, TADA3, BAK1, ELOVL1, FADD, TPRA1, PLOD1, STUB1, PRXL2B, NDOR1, MBD3L2, HOMER3, RAB7A, TUBB4B, CCDC106, PRMT1, KEAP1,
FBRS, MYDGF, GTF2F1, PCBP1, MRPL38, PRAMEF26, TGFB1, GRWD1, SCRIB, CIC, SYDE1, ZNF581, SERTAD3, SORBS3, SLC35B2, RANGAP1, FLII, DAP, SOX15, CANT1, CCDC71, PGAM1, PTMS, EHD1, CDC42EP1

Transcription factor: SNAPC2 (small nuclear RNA activating complex polypeptide 2)
